Organism: Homo sapiens
Source: Harmonizome dataset DisGeNET Gene-Disease Associations
Set type: disease
Association: gene-disease associations curated from genetic association studies
Measurement: genetic association by data aggregation from genome-wide association and other genetic association studies

Genes (8):
- SATB2 (SATB homeobox 2)
- VEGFA (vascular endothelial growth factor A)
- KRAS (KRas proto-oncogene, GTPase)
- GNAS (GNAS complex locus)
- KDR (kinase insert domain receptor)
- MDM2 (MDM2 proto-oncogene)
- BRCA1 (BRCA1 DNA repair associated)
- TWIST1 (twist family bHLH transcription factor 1)

Gene list: Primary Malignant Neoplasm Of Appendix
Link: https://www.disgenet.org/browser/0/1/0/C1306050
